GO term: muscle tendon junction
Species: Canis lupus familiaris
Database: Gene Ontology annotations
Description: A cell-substrate junction found at the terminal anchorage site of skeletal muscle cells to tendons.
Identifier: GO:0005927
Synonyms: myotendinous junction
Parent terms: is a cell-substrate junction
Aspect: cellular component
Evidence codes: IBA biological aspect of ancestor; IEA electronic annotation

Genes annotated directly (3):
- HMCN1 (hemicentin 1): located in, IEA
- NRAP (nebulin related anchoring protein): located in, IEA
- SMPX (small muscle protein X-linked): is active in, IBA | located in, IEA
